Organism: Xenopus laevis
Source: Gene Ontology annotations
Aspect: biological process
Evidence codes: ISS sequence or structural similarity

Genes annotated directly (1):
- tcf21.L (transcription factor 21 L homeolog): acts upstream of or within, ISS

GO term: spleen development
The process whose specific outcome is the progression of the spleen over time, from its formation to the mature structure. The spleen is a large vascular lymphatic organ composed of white and red pulp, involved both in hemopoietic and immune system functions.
Identifier: GO:0048536
Parent terms: is a hematopoietic or lymphoid organ development
